Human coronavirus HKU1 nsp8 (gene: orf1ab)
Homo sapiens, Enrichr library Virus-Host PPI P-HIPSTer 2020

Set type: human proteins that interact, or are predicted to interact, with a virus or viral protein
Resource: http://phipster.org/

Genes (33):
MSN RAD23B RPL35 SPTAN1 SPTBN1 ARHGEF11 BCAR1 BAIAP2L1 EZR EP300 MACF1 STAT1 ESR1 ENAH HSPA4 HLA-DMA BAG3 FASLG CD8A STAT3 FMNL1 GRB2 SRC PFAS APP
ELAVL1 SRPK2 UBALD2 SPTA1 DIAPH1 B2M CHRNB1 VARS1
